Organism: Homo sapiens
Source: Probes & Drugs

Targets (54):
- FLT1 (fms related receptor tyrosine kinase 1): biochemical pActivity 5.6
- MELK (maternal embryonic leucine zipper kinase): biochemical pActivity 6.05
- CDK12 (cyclin dependent kinase 12): biochemical pActivity 6.14
- NTRK1 (neurotrophic receptor tyrosine kinase 1): biochemical pActivity 7.25
- CCNA1 (cyclin A1): biochemical pActivity 6.46
- NTRK2 (neurotrophic receptor tyrosine kinase 2): biochemical pActivity 7.26
- AURKA (aurora kinase A): biochemical pActivity 6.54
- CDKL5 (cyclin dependent kinase like 5): biochemical pActivity 7.8
- GSK3A (glycogen synthase kinase 3 alpha): biochemical pActivity 5.83
- MARK1 (microtubule affinity regulating kinase 1): biochemical pActivity 6.35
- CDK13 (cyclin dependent kinase 13): biochemical pActivity 5.51
- MAP3K9 (mitogen-activated protein kinase kinase kinase 9): biochemical pActivity 7.12
- DRD1 (dopamine receptor D1): biochemical pActivity 5.0
- TAOK3 (TAO kinase 3): biochemical pActivity 4.97
- PAK4 (p21 (RAC1) activated kinase 4): biochemical pActivity 4.66
- CDK2 (cyclin dependent kinase 2): biochemical pActivity 6.46
- CDK1 (cyclin dependent kinase 1): biochemical pActivity 5.7
- NTRK3 (neurotrophic receptor tyrosine kinase 3): biochemical pActivity 7.24
- NUAK2 (NUAK family kinase 2): biochemical pActivity 6.34
- MAP4K1 (mitogen-activated protein kinase kinase kinase kinase 1): biochemical pActivity 5.5
- RET (ret proto-oncogene): biochemical pActivity 4.56
- ADORA2A (adenosine A2a receptor): biochemical pActivity 6.43
- PTK2B (protein tyrosine kinase 2 beta): inhibitor; biochemical pActivity 7.99; cellular pActivity 6.2
- TNK1 (tyrosine kinase non receptor 1): biochemical pActivity 4.95
- LATS1 (large tumor suppressor kinase 1): inhibitor; biochemical pActivity 5.04
- MAP3K11 (mitogen-activated protein kinase kinase kinase 11): biochemical pActivity 6.04
- GSK3B (glycogen synthase kinase 3 beta): biochemical pActivity 6.13
- JAK2 (Janus kinase 2): biochemical pActivity 7.55
- LYN (LYN proto-oncogene, Src family tyrosine kinase): biochemical pActivity 5.96
- PTK2 (protein tyrosine kinase 2): inhibitor; biochemical pActivity 8.62; cellular pActivity 8.82; drug target
- CDK7 (cyclin dependent kinase 7): biochemical pActivity 5.76
- CDK5 (cyclin dependent kinase 5): biochemical pActivity 5.85
- DYRK1A (dual specificity tyrosine phosphorylation regulated kinase 1A): biochemical pActivity 5.04
- MARK3 (microtubule affinity regulating kinase 3): biochemical pActivity 5.35
- SLK (STE20 like kinase): biochemical pActivity 4.39
- STK16 (serine/threonine kinase 16): biochemical pActivity 6.05
- AURKB (aurora kinase B): biochemical pActivity 5.83
- FLT3 (fms related receptor tyrosine kinase 3): biochemical pActivity 6.47
- WEE1 (WEE1 G2 checkpoint kinase): biochemical pActivity 5.58
- ADORA3 (adenosine A3 receptor): biochemical pActivity 7.57
- TYK2 (tyrosine kinase 2): biochemical pActivity 6.89
- STK4 (serine/threonine kinase 4): biochemical pActivity 5.61
- CCNA2 (cyclin A2): biochemical pActivity 6.46
- ABL1 (ABL proto-oncogene 1, non-receptor tyrosine kinase): biochemical pActivity 5.79
- ERCC2 (ERCC excision repair 2, TFIIH core complex helicase subunit): biochemical pActivity 5.65
- TAOK1 (TAO kinase 1): biochemical pActivity 5.49
- KDR (kinase insert domain receptor): biochemical pActivity 6.56
- CSNK2A2 (casein kinase 2 alpha 2): biochemical pActivity 5.92
- CLK1 (CDC like kinase 1): biochemical pActivity 6.6
- STK3 (serine/threonine kinase 3): biochemical pActivity 5.3
- JAK3 (Janus kinase 3): biochemical pActivity 6.94
- FER (FER tyrosine kinase): biochemical pActivity 5.88
- MARK2 (microtubule affinity regulating kinase 2): biochemical pActivity 5.58
- CDK9 (cyclin dependent kinase 9): biochemical pActivity 5.75

Compound: DEFACTINIB
